GO term: intraciliary transport particle
Species: Drosophila melanogaster
Database: Gene Ontology annotations
Description: A nonmembrane-bound oligomeric protein complex that participates in bidirectional transport of molecules (cargo) along axonemal microtubules.
Identifier: GO:0030990
Synonyms: intraflagellar transport complex; intraflagellar transport particle
Parent terms: is a protein-containing complex
Child terms with annotated genes: intraciliary transport particle A (16); intraciliary transport particle B (11)
Aspect: cellular component
Evidence codes: IBA biological aspect of ancestor; IEA electronic annotation; ISS sequence or structural similarity

Genes annotated directly (6):
- IFT20 (Intraflagellar transport 20): part of, IBA
- IFT52 (Intraflagellar transport 52): part of, ISS PMID:14521833
- nompB (no mechanoreceptor potential B): part of, ISS PMID:14521833
- Oseg2 (Outer segment 2): part of, ISS; ISS PMID:14521833
- IFT54 (Intraflagellar transport 54): part of, ISS
- rempA (reduced mechanoreceptor potential A): part of, IEA

Further genes annotated to more specific terms (10):
Cluap1, IFT43, IFT46, IFT57, Oseg1, Oseg4, Oseg5, Oseg6, Ttc26, Ttc30
